external sensory organ precursor cell IIIb
Drosophila melanogaster, FlyBase phenotype annotations (phenotypic class, or the anatomical structure affected)

Precursor cell daughter of an external sensory organ precursor cell IIb. In the development of antennal olfactory sensilla, there are two classes, pNa and pNb, which each divide asymmetrically to produce up to four types of sensory neuron per sensillum (Endo et al., 2012; Chai et al., 2019). In the microchaete lineage, there is one of these cells (the other daughter of pIIb is a glial cell), which divides to produce one neuron and one apical sheath cell (Gho et al., 1999).

Identifier: FBbt:00006022
Synonyms: pIIIb
Parent terms: is a external sensory organ precursor cell

Genes whose perturbation gives this phenotype (2):
- dap (dacapo): dap<4> PMID:15829522
- spdo (sanpodo): spdo<3R6> (somatic clone) PMID:16113648
